# K63-linked polyubiquitin modification-dependent protein binding

Organism: Xenopus tropicalis
Source: Gene Ontology annotations
Aspect: molecular function
Evidence codes: IBA biological aspect of ancestor; IEA electronic annotation; ISS sequence or structural similarity

Binding to a protein upon poly-ubiquitination formed by linkages between lysine residues at position 63 in the target protein.

Genes annotated directly (6):
- ikbkg (inhibitor of nuclear factor kappa B kinase subunit gamma): enables, IEA; IBA
- optn (optineurin): enables, IEA; IBA
- rnf168 (ring finger protein 168, E3 ubiquitin protein ligase): enables, ISS
- sprtn (SprT-like N-terminal domain): enables, ISS
- tnip2 (TNFAIP3 interacting protein 2): enables, IEA
- uimc1 (ubiquitin interaction motif containing 1): enables, IEA; ISS

Genes annotated directly: enables, IBA (5):
sqstm1, tab2, otud7b, zranb1, rnf31

Identifier: GO:0070530
Parent terms: is a polyubiquitin modification-dependent protein binding
